Transcription factor: ERF10 (AT1G03800) (part 2 of 2)
Species: Arabidopsis thaliana
Database: AGRIS AtRegNet

DAP-seq targets, PMID 27203113, continued:
AT4G24610, AT4G24760, AT4G24970, AT4G24977, AT4G25070, AT4G25090, AT4G25170, AT4G25290, AT4G25390, AT4G25433, AT4G25585, AT4G25600, AT4G25730, AT4G25770, AT4G25835, AT4G25890, AT4G26120, AT4G26310, AT4G26480, AT4G26540, AT4G26830, AT4G26860, AT4G26990, AT4G27020, AT4G27090,
AT4G27240, AT4G27250, AT4G27270, AT4G27280, AT4G27340, AT4G27350, AT4G27510, AT4G27585, AT4G27640, AT4G27900, AT4G28020, AT4G28025, AT4G28180, AT4G28230, AT4G28240, AT4G28310, AT4G28350, AT4G28790, AT4G28800, AT4G28811, AT4G28890, AT4G29020, AT4G29030, AT4G29110, AT4G29240,
AT4G29310, AT4G29440, AT4G29570, AT4G29580, AT4G29590, AT4G29620, AT4G29640, AT4G29650, AT4G29780, AT4G29890, AT4G29905, AT4G30072, AT4G30097, AT4G30230, AT4G30250, AT4G30320, AT4G30350, AT4G30370, AT4G30450, AT4G30690, AT4G30940, AT4G31010, AT4G31020, AT4G31230, AT4G31250,
AT4G31620, AT4G31630, AT4G31890, AT4G32020, AT4G32030, AT4G32090, AT4G32220, AT4G32272, AT4G32290, AT4G32460, AT4G32800, AT4G32860, AT4G32920, AT4G32960, AT4G32970, AT4G33070, AT4G33160, AT4G33180, AT4G33380, AT4G33440, AT4G33550, AT4G33900, AT4G33905, AT4G33940, AT4G33970,
AT4G33985, AT4G34215, AT4G34265, AT4G34290, AT4G34310, AT4G34320, AT4G34330, AT4G34480, AT4G34630, AT4G34950, AT4G35070, AT4G35130, AT4G35240, AT4G35610, AT4G35710, AT4G35940, AT4G35985, AT4G36000, AT4G36010, AT4G36032, AT4G36052, AT4G36180, AT4G36210, AT4G36420, AT4G36520,
AT4G36750, AT4G36988, AT4G37022, AT4G37130, AT4G37240, AT4G37250, AT4G37280, AT4G37380, AT4G37420, AT4G37445, AT4G37510, AT4G37660, AT4G37690, AT4G37710, AT4G37895, AT4G37900, AT4G38040, AT4G38120, AT4G38150, AT4G38200, AT4G38552, AT4G38640, AT4G38660, AT4G38670, AT4G38710,
AT4G38760, AT4G39050, AT4G39240, AT4G39550, AT4G39610, AT4G39670, AT4G39745, AT4G39830, AT4G39865, AT4G39880, AT4G39955, AT4G40042, AT4G40070, AT59, AT5G01070, AT5G01170, AT5G01175, AT5G01200, AT5G01210, AT5G01215, AT5G01280, AT5G01380, AT5G01650, AT5G01670, AT5G01780,
AT5G01790, AT5G01880, AT5G01950, AT5G02050, AT5G02070, AT5G02220, AT5G02430, AT5G02460, AT5G02530, AT5G02590, AT5G02710, AT5G02850, AT5G02870, AT5G02890, AT5G02960, AT5G02970, AT5G03010, AT5G03020, AT5G03100, AT5G03110, AT5G03140, AT5G03380, AT5G03460, AT5G03660, AT5G03795,
AT5G03900, AT5G03980, AT5G04010, AT5G04170, AT5G04310, AT5G04480, AT5G04500, AT5G04610, AT5G04670, AT5G04680, AT5G04690, AT5G04700, AT5G04710, AT5G04960, AT5G04970, AT5G05090, AT5G05250, AT5G05330, AT5G05370, AT5G05520, AT5G05550, AT5G05710, AT5G05910, AT5G06050, AT5G06280,
AT5G06330, AT5G06360, AT5G06380, AT5G06610, AT5G06755, AT5G07020, AT5G07140, AT5G07360, AT5G07490, AT5G07572, AT5G07950, AT5G08230, AT5G08240, AT5G08300, AT5G08420, AT5G08540, AT5G08580, AT5G08720, AT5G09540, AT5G09560, AT5G09800, AT5G09850, AT5G09976, AT5G10020, AT5G10060,
AT5G10120, AT5G10130, AT5G10150, AT5G10340, AT5G10410, AT5G10570, AT5G10750, AT5G10770, AT5G10830, AT5G10880, AT5G10890, AT5G10900, AT5G10920, AT5G10970, AT5G11070, AT5G11230, AT5G11310, AT5G11350, AT5G11416, AT5G11550, AT5G11570, AT5G11650, AT5G11700, AT5G11770, AT5G11840,
AT5G11850, AT5G11940, AT5G11980, AT5G11990, AT5G12010, AT5G12120, AT5G12190, AT5G12340, AT5G12470, AT5G12880, AT5G12930, AT5G12940, AT5G13090, AT5G13100, AT5G13260, AT5G13340, AT5G13430, AT5G13520, AT5G13720, AT5G13760, AT5G13770, AT5G13780, AT5G13890, AT5G14011, AT5G14105,
AT5G14230, AT5G14330, AT5G14370, AT5G14440, AT5G14530, AT5G14540, AT5G14680, AT5G14690, AT5G14720, AT5G14730, AT5G14900, AT5G14920, AT5G14990, AT5G15050, AT5G15060, AT5G15870, AT5G16090, AT5G16200, AT5G16235, AT5G16250, AT5G16340, AT5G16740, AT5G16860, AT5G17040, AT5G17070,
AT5G17262, AT5G17350, AT5G17540, AT5G17560, AT5G17670, AT5G17760, AT5G17830, AT5G17980, AT5G18180, AT5G18210, AT5G18525, AT5G18550, AT5G18970, AT5G19025, AT5G19050, AT5G19090, AT5G19100, AT5G19120, AT5G19172, AT5G19290, AT5G19300, AT5G19340, AT5G19370, AT5G19570, AT5G19580,
AT5G19680, AT5G19740, AT5G19800, AT5G19810, AT5G19900, AT5G19930, AT5G19950, AT5G20000, AT5G20060, AT5G20190, AT5G20200, AT5G20225, AT5G20290, AT5G20550, AT5G20670, AT5G20740, AT5G20810, AT5G20820, AT5G20870, AT5G21020, AT5G21100, AT5G21110, AT5G21130, AT5G21960, AT5G21970,
AT5G22120, AT5G22140, AT5G22150, AT5G22160, AT5G22310, AT5G22340, AT5G22530, AT5G22580, AT5G22850, AT5G23155, AT5G23170, AT5G23250, AT5G23390, AT5G23490, AT5G23575, AT5G23680, AT5G23700, AT5G23850, AT5G23870, AT5G23950, AT5G24000, AT5G24318, AT5G24370, AT5G24430, AT5G24460,
AT5G24500, AT5G24570, AT5G24580, AT5G24690, AT5G24710, AT5G25070, AT5G25265, AT5G25340, AT5G25570, AT5G25800, AT5G25840, AT5G26180, AT5G26330, AT5G26622, AT5G26830, AT5G26960, AT5G27370, AT5G27400, AT5G27410, AT5G27690, AT5G27860, AT5G27889, AT5G27900, AT5G27920, AT5G27970,
AT5G27980, AT5G28040, AT5G28280, AT5G28300, AT5G28415, AT5G28622, AT5G28635, AT5G29058, AT5G29090, AT5G29577, AT5G31496, AT5G31770, AT5G31804, AT5G31821, AT5G32440, AT5G32470, AT5G32520, AT5G32613, AT5G33050, AT5G33439, AT5G33533, AT5G34854, AT5G34930, AT5G35090, AT5G35100,
AT5G35170, AT5G35660, AT5G35760, AT5G35970, AT5G36210, AT5G37445, AT5G37540, AT5G37930, AT5G38192, AT5G38212, AT5G38300, AT5G38460, AT5G38520, AT5G38610, AT5G38700, AT5G38780, AT5G38820, AT5G38830, AT5G38980, AT5G38990, AT5G39020, AT5G39770, AT5G39785, AT5G39840, AT5G39940,
AT5G40040, AT5G40140, AT5G40150, AT5G40460, AT5G40490, AT5G40500, AT5G40660, AT5G40800, AT5G40860, AT5G40970, AT5G41130, AT5G41380, AT5G41400, AT5G41460, AT5G41612, AT5G41620, AT5G41800, AT5G41810, AT5G41940, AT5G41980, AT5G41992, AT5G42120, AT5G42200, AT5G42250, AT5G42420,
AT5G42510, AT5G42635, AT5G42720, AT5G42765, AT5G43020, AT5G43190, AT5G43400, AT5G43420, AT5G43870, AT5G44060, AT5G44080, AT5G44170, AT5G44220, AT5G44260, AT5G44320, AT5G44350, AT5G44417, AT5G44540, AT5G44570, AT5G44760, AT5G45200, AT5G45275, AT5G45490, AT5G45500, AT5G45510,
AT5G45590, AT5G45640, AT5G45973, AT5G46640, AT5G46730, AT5G46890, AT5G46940, AT5G47000, AT5G47030, AT5G47050, AT5G47090, AT5G47400, AT5G47550, AT5G48110, AT5G48240, AT5G48290, AT5G48360, AT5G48430, AT5G48530, AT5G48590, AT5G48900, AT5G49138, AT5G49180, AT5G49280, AT5G49350,
AT5G49470, AT5G49530, AT5G49555, AT5G49560, AT5G49700, AT5G49840, AT5G49920, AT5G49945, AT5G50000, AT5G50150, AT5G50180, AT5G50350, AT5G50360, AT5G50450, AT5G50780, AT5G50860, AT5G51150, AT5G51260, AT5G51380, AT5G51440, AT5G51540, AT5G51560, AT5G51590, AT5G51610, AT5G51770,
AT5G51900, AT5G51920, AT5G51930, AT5G51950, AT5G52020, AT5G52030, AT5G52050, AT5G52160, AT5G52370, AT5G52420, AT5G52430, AT5G52530, AT5G52950, AT5G53010, AT5G53030, AT5G53750, AT5G54400, AT5G54530, AT5G54550, AT5G54585, AT5G54870, AT5G54990, AT5G55040, AT5G55180, AT5G55210,
AT5G55507, AT5G55580, AT5G55600, AT5G55680, AT5G55893, AT5G56140, AT5G56520, AT5G56840, AT5G56880, AT5G57070, AT5G57080, AT5G57290, AT5G57370, AT5G57580, AT5G57710, AT5G57770, AT5G58400, AT5G58480, AT5G58490, AT5G58520, AT5G58680, AT5G58900, AT5G58930, AT5G58990, AT5G59050,
AT5G59070, AT5G59100, AT5G59170, AT5G59210, AT5G59650, AT5G59700, AT5G59770, AT5G59790, AT5G59990, AT5G60030, AT5G60060, AT5G60070, AT5G60250, AT5G60460, AT5G60680, AT5G60750, AT5G60800, AT5G60820, AT5G60840, AT5G61180, AT5G61412, AT5G61490, AT5G61495, AT5G61550, AT5G61560,
AT5G61610, AT5G61620, AT5G61710, AT5G61865, AT5G62065, AT5G62080, AT5G62140, AT5G62210, AT5G62280, AT5G62560, AT5G62580, AT5G62650, AT5G62720, AT5G62730, AT5G62760, AT5G62770, AT5G62820, AT5G62840, AT5G62865, AT5G62930, AT5G63080, AT5G63120, AT5G63130, AT5G63380, AT5G63500,
AT5G63520, AT5G63640, AT5G63690, AT5G63930, AT5G64090, AT5G64120, AT5G64230, AT5G64320, AT5G64420, AT5G64430, AT5G64640, AT5G64910, AT5G65100, AT5G65170, AT5G65220, AT5G65305, AT5G65340, AT5G65360, AT5G65370, AT5G65490, AT5G65520, AT5G65550, AT5G65570, AT5G65615, AT5G65620,
AT5G65660, AT5G65860, AT5G65900, AT5G65950, AT5G65990, AT5G66120, AT5G66290, AT5G66420, AT5G66440, AT5G66558, AT5G66560, AT5G66590, AT5G66740, AT5G66770, AT5G66810, AT5G66860, AT5G66940, AT5G67000, AT5G67010, AT5G67020, AT5G67150, AT5G67170, AT5G67200, AT5G67220, AT5G67290,
AT5G67411, AT5G67430, AT5G67510, AT5G67550, AT5MAT, ATAF1, ATB' ALPHA, ATCTH, ATH9, ATHB13, ATL2, ATL4, ATL43, ATL5, ATL6, ATL8, ATL9, ATLP-1, ATMRK1, ATPD, ATPI4K ALPHA, ATPMEPCRB, ATPMEPCRC, ATPMEPCRD, ATRBP45C,
ATRER1C1, ATS1, ATS3, AtS40-3, AtSPO22, ATSRL1, ATXR2, ATZW10, AUF2, AUG2, AUG6, AVA-P2, AVA-P4, AZG1, AZG2, B73, BAG1, BAG3, BAG4, BAM1, BAP2, BAT1, BAT5, BBX10, BBX12,
BBX14, BBX15, BBX16, BBX18, BBX19, BBX21, BBX26, BBX28, BBX32, BEH3, BEN1, BG3, BGAL10, BGAL16, BGLU46, BGLU47, bHLH093, BIK1, BIO1, BKI1, BLH2, BLH4, BLH6, BMY2, BOA,
BON2, BOP2, BPC1, BPC5, BPEp, BRCA2(IV), BRG2, BRG3, BRXL4, BSK1, BSK10, BSL2, BST1, BT1, BTS, BUB3.1, BUD2, BXL1, BZIP25, bZIP44, bZIP52, BZIP60, BZIP61, C/VIF2, CAF1,
CAK1AT, CalS7, CAM3, CAMBP25, CAO, CAP1, CAT6, CAT7, CAT9, CBF1, CBF2, CBF4, CBL10, CBSX5, CCA1, CCB3, CCD1, CCD8, CCR1, CCR3, CCS, CDA1, CDC48C, CDF1, CDKC2,
CDPK6, CDSP32, CEJ1, CEN2, CER7, CHC1, CHI, CHLM, CHR11, CHX16, CHX18, CHX26, chx28, CHX9, CI51, CIA2, CIB22, CID11, CID12, CIL, CIPK13, CIPK15, CIPK16, CIPK18, CIPK22,
CIPK25, CIPK4, CIPK5, CIPK7, CKA1, CKB1, CKX2, CKX3, CKX4, CKX5, CLA1, CLC-E, CLC2, CLE17, CLE8, CLH1, CLPB3, CLT3, CMPG2, CNX5, CNX7, COAD, COBL7, COBL8, COL3,
COL4, COL5, COPT1, COPT3, COPT5, COR27, COS1, CP1, CP33, CPD, cpHsc70-1, CPK13, CPK16, CPK23, Cpn60alpha2, CPNIFS, CPSF160, cPT4, CR88, CRD1, CRF1, CRF2, CRF3, CRF5, CRF7,
CRF9, CRK12, CRK19, CRK23, CRK3, CRK37, CRK4, CRR21, CRR42, CRR6, CRY1, CRY3, CSDP1, CSLC12, CSLD1, CSLD4, CSLD6, CSLE1, CSN6A, CSN6B, CSP3, CSP41A, CSR1, CST, CTL2,
CTR1, CWINV5, CXE12, CXE13, CXE16, CXE17, CXE18, CXE20, CXE5, CXIP1, CYCA3;2, CYCA3;4, CYCB1;3, CYCD2;1, CYCD5;1, CYP38, CYP706A7, CYP707A2, CYP735A2, CYP76G1, CYP77B1, CYP78A10, CYP78A5, CYP78A6, CYP78A7,
CYP78A9, CYP79B3, CYP81D1, CYP81D4, CYP81D5, CYP81F2, CYP81F3, CYP81F4, CYP81H1, CYP86A2, CYP86A4, CYP86A7, CYP86A8, CYP86B1, CYP89A2, CYP89A9, CYP91A2, CYP94B1, CYP94B3, CYP97B3, DAA1, DABB1, DAD1, DAR4, DAR7,
DAU2, DAZ3, DCI1, DCL1, DCP5-L, DDF1, ddf2, DEAR2, DEAR3, DEG10, DELTA-TIP, DFL2, DFO, DGK1, DGK7, DGL, DGR1, DHNAT2, DHS1, DHS2, DIC2, DIC3, DIN4, DiT1, DIT2.1,
DiT2.2, DJ1F, DL1D, DOF2.4, DOF4.7, DOG1, DOR, DOT1, DOT5, DPB2, DPBF2, DRB3, DREB1A, DREB26, DRNL, DRP3B, DRS1, DRT100, DTX35, DUR3, E1 ALPHA, E2F3, EBF2, EBP, EBS5,
EC1.5, ECI1, ECP63, EDA11, EDA12, EDA18, EDA4, EDA6, EDA8, EDA9, EDD1, EDE1, EDF3, EDL3, EDS16, EFE, EGL3, EGY3, EICBP.B, EID1, EIF2, EIF3B-2, EIF4B2, EIF4G, eIFiso4G2,
EIN3, EIP9, EIR1, ELC, ELC-Like, ELF5, ELF7, ELIP1, ELO3, ELP, EMB1303, emb1513, emb1796, EMB1865, EMB1873, EMB2219, EMB2271, EMB2296, EMB2369, emb2444, EMB2730, emb2734, EMB2752, EMB2766, EMB2820,
EMB3003, EMB3114, EMB3123, EMB3131, EMB3135, EMB3143, EMB3147, EMB93, ENODL1, ENODL20, ENODL7, EPF2, ERD5, ERF-1, ERF10, ERF11, ERF12, ERF13, ERF2, ERF38, ERF4, ERF53, ERF6, ERF7, ERF71,
ERF8, ERF9, ERS2, ESC, ESE2, ETO1, EULS3, EXL2, EXL3, EXL4, EXL6, EXO70B2, EXO70D1, EXO70D3, EXO70H4, EXP3, EXPA10, EXPA12, EXPA13, EXPA14, EXPA15, EXPA16, EXPA4, EXPA5, EXPA8,
EXPA9, EXPB1, F8H, FAB1, FAC1, FACT, FAD3, FAP1, FBA4, FBH4, FBL17, FCA, FD1, FER1, FH4, FH6, FH8, FIP1, FIP1[V], FIP2, FLA1, FLA10, FLA11, FLA13, FLA15,
FLA17, FLA18, FLA2, FLA8, FLN1, FLP1, FLS1, FLU, FMO GS-OX4, FMO GS-OX5, FMO1, FOLT1, FP3, FPF1, FRA1, FRA3, FRB1, FRI, FRL2, FRO3, FRS7, FRUCT5, FTRA1, ftsh10, FUM1,
FUS6, FVE, FZL, G1, G3Pp1, GA2OX2, GA3OX4, GAE2, GAE3, GAE5, GAE6, GAI, GALS1, GALS2, GALS3, GAMMA CAL1, GAMMA-TIP, GAMT2, GAPCP-2, GATA1, GATA12, GATA16, GATA19, GATA2, GATA4,
GATA6, GATA7, GATA9, GATL2, GATL3, GATL5, GATL6, GATL7, GAUT3, GBF4, GCH, GCR1, GDPD4, GDU1, GDU3, GDU4, GEA6, GEK1, GEM, GGPS2, GGPS4, GGPS6, GH3.1, GH3.9, GH9A1,
GH9B1, GH9B13, GH9B6, GH9B8, GH9C1, GIK, GIL1, GL22, GL3, GLCAK, GLDH, GLDP2, GLOX1, GLP10, GLR2, GLT1, GLY1, GLYI4, GPAT5, GPAT6, GPP1, GPT, GPT1, GR, GR-RBP3,
GR1, GRF5, GRF6, GRF9, GRH1, GRP2, GRP23, GRP2B, GRP5, GRP7, GRX480, GSL05, GSL1, GSO2, GSTU11, GSTU12, GSTU13, GT18, GT2, GTE7, GTF2H2, GTL1, GUN1, GUN4, GYRB3,
HA2, HAG1, HAI1, HAI2, HAI3, HAL3A, HAM1, HAM2, HAM3, HAT22, HAT9, HB-1, HB-2, HB16, HB17, HB18, HB22, HB23, HB25, HB26, HB27, HB28, HB30, HB32, HB33,
HB34, HB4, HB5, HB6, HBP1, HBP5, HCD1, HCEF1, HCF107, HCF243, HDA6, HDA7, HDG1, HDR, HEB1, HEC1, HEC2, HEC3, HHP3, HIP1, HIPP22, HIT1, HIT3, HK5, HKL3,
HLS1, HMGA, HMT-1, HOG1, HON4, HON5, Hop2, Hop3, HOS3-1, HPL1, HPR3, HRD, HRS1, HSA32, HSC70-1, HSD3, HSD5, HSF1, HSF4, HSFA1D, HSFA1E, HSFB4, HSK, HSP17.4, HSPRO2,
HUB1, HVA22E, HVA22F, HVA22K, HXK2, HXK3, HYR1, IAA13, IAA19, IAGLU, IAMT1, IAR4, IBH1, IBR10, ICK1, ICK3, ICK6, ICL, ICS2, IDD11, IDD12, IDD4, ILL6, ILP1, ILR2,
IM, IMD1, IMD2, IMD3, IMPA-1, IMPA-7, IMS1, IND, INT2, INT4, IPMI1, IPMI2, IPT5, IPT6, IPT8, IQD13, IQD14, IQD18, IQD19, iqd21, IQD22, IQD23, IQD24, IQD25, IQD27,
IQD5, iqd8, IRE, IRE1A, IRX12, IRX15, IRX15-L, ISA1, JLO, JMJD5, JP630, KAK, KAN3, KCO5, KCS2, KCS5, KDTA, KEG, KLCR1, KNAT3, KNAT4, KNAT5, KNAT7, KRP2, KT5,
KUF1, LAC1, LAC10, LAC16, LAC2, LAC5, LACS6, LARP1b, LARP1c, LARP6a, LARP6c, LAS, LBD11, LBD18, LBD22, LBD37, LBD38, LBD4, LBD42, LCR37, LCR48, LCR66, LCV3, LEC2, LECRKA4.1,
LEJ2, LEW3, LFY, LGO, LGT8, LGT9, LHCA2, LHCB4.2, LHCB4.3, LHT7, LIG1, LIL3:1, LINC4, LOH1, LON1, LON3, LOV1, LOX1, LOX3, LOX5, LPA1, LPA3, LPPbeta, LPR1, LRB3,
LRL1, LRP1, LRX1, LRX2, LSH1, LSH2, LSH6, LSP1, LSU1, LSU2, LSU3, LTA2, LTI65, LTL1, LTPG2, LUL4, LYK5, LZF1, MAKR2, MAKR3, MAML-4, MAN1, MAP1D, MAP70-1, MAP70-2,
MAPKKK15, MAPKKK17, MAPKKK18, MAPKKK19, MAPKKK20, MAX2, MBD6, MBD7, MBD8, MBD9, MC2, MC3, MC4, MC5, MCM4, MCM5, MCM9, MDAR1, MDAR6, MDHAR, MED22B, MED9, MEE12, MEE23, MEE62,
MEE9, MES15, MES16, MES5, MGL, MGT4, MGT6, MIF1, MIF2, MIF3, Mik, MIR169i, MIR172b, MIR2111b, MIR447a, MIR776, MIR777, MIR824, MIR864, MIRO2, MIZ1, MKK5, MKS1, mMDH1, MMP,
MORF1, MORF4, MORF6, MOT2, MPK6, MRH1, MRH2, MRL7, MRN1, MRPL11, MS5, mSFC1, MSL5, MSL6, MTA, mtLPD1, mtLPD2, MTO1, MTO2, MUM2, MURE, MVD1, MYB0, MYB1, MYB111,
MYB112, MYB119, MYB12, MYB25, MYB28, MYB54, MYB64, MYB70, MYB73, MYB77, MYB95, MYB97, MYBC1, MYBL2, MYBR1, MYC2, MYC3, NAC032, NAC049, NAC066, NAC075, NAC077, NAC089, NAC2, NAGK,
NAGS1, NAGS2, NAM, NAP7, NAT12, NAT8, NCED2, NCED3, NCED4, NCED5, NCED6, NCED9, NCLPP7, NDL1, NDPK2, NDT1, NEF1, NET3C, NF-YA7, NF-YB11, NF-YB5, NF-YC10, NF-YC13, NF-YC4, NF-YC6,
NF-YC7, NFU2, NFXL2, NGA4, NHD1, NHL1, NHL2, NHL25, NHL3, NHX5, NIA1, NIA2, NIP6;1, NIP7;1, NIR1, NIT4, NMNAT, NOA1, NOXY38, NPGR1, NPH3, NPQ4, NPR1, NPX1, NRP1,
NRT1.1, NRT1.6, NRT2.5, NRT2.6, NRT2.7, NS1, NSL1, NSP5, NTRA, NTRB, NTRC, NTT, NUA, NUC, NUDX25, NUDX26, NUP1, NVL, OASB, OBP2, OBP4, OFP1, OFP11, OFP12, OFP13,
OFP15, OFP16, OFP18, OFP7, OGG1, OLEO3, OMR1, OPCL1, OPR3, OPS, OPT1, OPT3, ORA47, ORA59, ORP1A, ORP1C, ORP4A, OSM34, OTP43, OTS2, OVA5, OVA6, OWL1, OZF2, P5CS2,
PAA1, PAB3, PAB4, PAB5, PAB7, PAB8, PAD1, PAD2, PAD4, PAG1, PAKRP1, PAL1, PAL2, PAL4, PAO3, PAO5, PAP1, PAP15, PAP23, PAP9, PARVUS, PATL2, PBD2, PBRP, PC1,
PCFS4, PCK1, PCK2, PCL1, PCN, PCNA1, PCR1, PD1, PDAT, PDC2, PDC3, PDCB4, PDCB5, PDE329, PDE331, PDE334, PDE337, PDF1A, PDIL1-3, PDIL1-6, PDK, PDLP1, PDLP6, PDLP7, PDS1,
PDX1.1, PDX1.2, PDX2, pEARLI4, PERK1, PERK12, PERK13, PERK14, PERK2, PERK5, PERK6, PERK8, PERK9, PES2, PETE1, PEX11C, PEX5, PEX7, PFD5, PFK2, PFK5, PFK7, PFN2, PG1, PG2,
PGDH, PGGT-I, PGL34, PGM, PGP1, PGSIP6, PHB3, PHB4, PHOS32, PHOS34, PHOT1, Phox4, PHR2, PHS1, PHT1;3, PHT1;5, PHT1;6, PHT1;9, PHT3;1, PHT4;2, PHT4;3, PHYB, PHYD, PID, PID2,
PIF3, PIF4, PIL5, PIN1, PIN3, PIN4, PIN6, PIP1;5, PIP1C, PIP2B, PIP2E, PIP5K2, PIPK10, PIRL2, PIRL7, PIRL8, PIRL9, PK3, PKP-ALPHA, PLA-I{beta]2, PLA-I{gamma}1, PLA2A, PLAT3, PLC8, PLDDELTA,
PLDP2, PLL1, PLL3, PLL5, PLP8, PLP9, PLSP1, PMAT2, PME1, PME3, PME38, PMH1, PMH2, PMI1, PMR6, PMSR4, PnsB1, POLD4, PP2-A15, PP2-B1, PP2-B11, PP2A-2, PP2C5, PP2CA, PPa6,
PPC1, PPCK2, PR4, PR5, PRA1.B1, PRA1.E, PRA1.F1, PRA7, PREP1, PRF1, PRF3, PRF5, PRHA, PRK, PRK6, PRL1, PRMT10, PRMT3, PRMT6, PRMT7, PRP4, PRP40C, PRS3, PRSL1, PRX52,
PS1, PSAD-1, PSAD-2, PSAH-1, PSAL, PSAT1, PSB27, PSBO2, PSBP-1, PSBP-2, PSBQ-2, PSBR, PSD3, PSF1, PSK6, PTAC13, PTAC16, PTAC17, PTAC6, PTAC9, PTB1, PTF1, PTP1, PTR1, PUB19,
PUB25, PUB26, PUB29, PUB39, PUB49, PUM13, PUM20, PUM21, PUP15, PUP2, PUP4, PXY, PYD1, PYL1, PYL12, PYL13, PYL4, PYL5, PYL7, PYRB, PyrD, QKY, QUA1, QWRF2, QWRF6,
QWRF9, RA-5, RAB28, RAB8C, RABA1g, RABA3, RABA4B, RABA5d, RACK1B_AT, RAD51C, RAD52-1, RALF23, RALFL22, RALFL24, RALFL33, RALFL34, RAP2.1, RAP2.10, RAP2.12, RAP2.4, RAP2.6, RAP2.9, RAPTOR1, RAPTOR2, RAS1,
RAV2, RBE, RBL1, RBL14, RBL2, RBL5, RBOHA, RBOHD, RBP45B, RBP47C, RBP47C', RBR1, RCAR1, RCF3, RDUF2, RECA1, RECQL2, REP, RFC3, RGA1, RGL2, RGL3, RH1, RH39, RH8,
RHA2A, RHA3A, RHA3B, RHL41, RIC7, RIE1, RLK4, RLP14, RLP29, RLP51, RLP52, ROD1, ROH1, ROL5, ROP9, ROPGAP3, ROPGEF1, ROS3, ROXY1, ROXY2, RP1, RPA32B, RPI2, RPL, RPL3B,
RPL4, RPS2, RPS5A, RPT2b, RPT4A, RPT6A, RR2, RS2Z32, RS31a, RSH2, RSR4, RSW10, RSZ22, RUP2, RUS1, SAC3B, SADHU1-2, SAMBA, SAP, SAP5, SAUR21, SBTI1.1, SCA3, SCL8, SCO1,
SCO2, SCO3, scpl18, scpl40, SCR, SCRL11, SD3, SDF2, SDH2-1, SDH2-2, SDN2, SDR3, SDR5, SEC15B, SEF, SEP2, SERAT2;1, SERAT2;2, SESA5, SETH3, SETH5, SETH6, SGR9, SHA, SHI,
SHN1, SHOT1, SHR, SHW1, SIB1, SIEL, SIK1, SIM, SIP1, SIP1A, SIP2, SIP4, SIR, SK13, SK32, SK6, SKIP16, SKIP6, SKL1, SKOR, SKS1, sks5, SKS6, sks7, SLD1,
SLD2, SLP2, SMAP2, smB, SMO1-2, SMT2, SMT3, SNF7.1, SNX2a, SNX2b, SOB3, SOM, SOS5, SOT16, SP1L4, SPD1, SPHK1, SPL, SPL15, SPL2, SPP, SPX4, SQE2, SQE6, SR1,
SRC2, SRF5, SRP3, SRS, SRS6, SRS7, SSI2, STE1, STIPL1, STL2P, STN8, STP1, STP12, STT3A, STY1, STY2, STY46, SUC1, SUC2, SUC5, SULTR1;3, SULTR2;1, SULTR3;1, SUS2, SUT4,
SUVH2, SUVH3, SUVR4, SWA1, SWI3C, SYN1, SYNC1, SYNC3, SYP122, TAA1, TAAC, TAF15b, TAG1, TAP38, TAPX, TBL27, TBL32, TBL41, TBL45, TBL5, TCL1, TCP11, TCP15, TCP3, TCP4,
TCP8, TCP9, TDT, TED4, TEL1, TEL2, TEM1, TET12, TET13, TET14, TET15, TFL2, TGG1, TH1, THA2, THE1, TIC, Tic20-II, Tic20-V, Tic22-III, Tic22-IV, TIC55-II, TIF3H1, TIM, TIM23-1,
TIM23-2, TINY2, TIP2, TIP2;2, TL29, TLP-3, TLP11, TLP2, TLP7, TLP9, TMAC2, TMM, TMN1, tny, TOM22-I, TOM22-V, TOM2B, TOM3, TPR1, TPR12, TPS11, TRM10, TRM25, TRM27, TRX-M4,
TSC10A, TSL, TT4, TT5, TTA1, TTG1, TTL4, TTN1, U11/U12-31K, UBA2A, UBP17, UBP18, UCC2, UCC3, UCN, UCNL, UCP2, UCP5, UDG4, UGE2, UGE5, UGP1, UGP2, UGT72E2, UGT72E3,
UGT78D1, UGT78D2, UGT78D3, UGT84B2, UGT85A2, UGT85A5, UGT85A7, UGT88A1, UGT89B1, UMAMIT11, UMAMIT2, UMAMIT43-psi, UNE1, UNE10, UNE17, UNE18, UP6, UTR1, UXS1, VAMP714, VAR3, VAT1, VFB1, VFB3, VIM1,
VIM5, VIP2, VRN5, WAG1, WAG2, WAKL2, WAVH1, WAVH2, WDR5a, WDR5b, WIP3, WNK8, WOX1, WOX12, WOX8, WRKY15, WRKY24, WRKY26, WRKY27, WRKY28, WRKY29, WRKY3, WRKY35, WRKY53, WRKY55,
WRKY57, WRKY58, WRKY6, WRKY61, WRKY69, WRKY7, WRKY70, WUS, XCP2, XGD1, XIE, XK-2, XLG2, XPO1A, XRCC2, XRN2, XT1, XTH12, XTH13, XTH24, XXT3, Y14, YAO, YDA, YLS5,
YLS8, YUC1, YUC6, YUC7, ZAT6, ZF1, ZF2, ZF3, ZFHD1, ZFP5, ZFP6, ZFP8, ZIP12, ZIP5, ZWI
